Organism: Homo sapiens
Source: Enrichr library ARCHS4 IDG Coexp
Set type: genes whose expression correlates most with the named gene across public RNA-seq samples
Resource: http://amp.pharm.mssm.edu/archs4

Genes (299):
TBC1D8B, CA5A, RAET1E, NEK8, CHFR, RPS6KA5, TOGARAM2, CR1, CDHR4, MXD1, JAML, SEPTIN14, ZNF556, RASSF2, ITGAX, SAG, SLC25A37, TCEANC2, CHST5, CCT6B, FGF23, DISP2, ALPK1, AQP9, ZNF688,
RNF149, CXCR1, ZKSCAN3, ATF6B, FCAR, HNRNPA1P54, HELB, RP11-113I24.1, C5AR1, RP11-44F14.1, CCR4, TLR8, FRAT2, LILRB3, NLRP12, NEDD9, ADGRG3, KPNA5, ARHGAP9, XXBAC-BCX105G6.12, TMEM192, FAM177A1, PDE11A, HERC2P5, MORN3,
OR7E94P, CFLAR, LST1, SLC36A2, HEPACAM, ABTB1, HOOK3, GLT1D1, MEFV, MCF2L2, PTAFR, PROK2, PEX26, RP11-331G2.6, AC010878.3, ZNF333, CLEC7A, ZBTB8A, AP4S1, ZNF891, CACNA1A, PLEKHM1P1, USP8, OPHN1, FGD3,
RNF24, ZBTB8B, TSLIG3C, HERC2P8, P2RY13, IRF1, HIF3A, KRTAP9-6, SLITRK4, RP11-10G12.2, ABCC9, CTD-3088G3.8, NIBAN1, SIRPB2, SPATA20P1, GDPGP1, SORL1, ARMC10, OPA3, SLC28A2, CLEC4D, YIPF4, IL17RA, FAM110D, NCF1,
BTN3A2, SELL, RP11-209M4.1, RAB12, SLITRK5, TMEM266, ORAI2, ZNF26, TMEM71, TNFSF13B, EVI2B, HCAR1, SP100, SIRPB1, FPR2, MARVELD2, IGSF6, BTBD7P1, KCNK6, SLC9A4, RASGRP4, AC073065.3, SIGLEC14, GBP1P1, CCDC122,
CCR3, BCL6, CXCR2, AL354828.2, RP11-339B9.1, MX2, NPFFR1, CYP4F3, AC012454.4, CHST12, GCA, KCNJ2, RP5-1000K24.2, RP11-484L7.2, ATG16L2, FPR1, RPS6KA6, RP11-307A17.2, ORC6, FCGR1BP, ZNF70, TLR1, ZNF283, SLC35E3, SPC25,
CNKSR3, SCIMP, ZNF493, FFAR2, HCG27, TLR6, HS3ST1, RP11-354K4.1, FAM221A, APOOL, ZDHHC18, RP1-34L19.1, MED15P9, TTC7B, PLEKHA3, CSF2RB, ST3GAL2, SLC12A9, FCGR3B, ZNF414, L2HGDH, HLA-DQA1, LILRA6, ZNF397, CMC2,
LYPD5, FBXO48, GMFB, PTPRC, SHOX, ZNF788P, AC008686.1, TNFRSF10C, BNIP3P37, SLC16A7, CEACAM3, MGAT4C, WDPCP, CTD-2245F17.3, FBXL20, PDE4C, SBF2, DNASE1, SLC26A8, TLCD2, SPACA6, CTD-2521M24.4, KCNE3, AP1M1, ADGRE3,
WTIP, CNR2, EFCAB11, CNNM2, TMEM154, LRRC69, ZNF665, ATAD3C, ZNF445, SIGLEC5, MYO1F, RASGRP3, HLA-E, KLLN, LRRK2, SPATA6, CASP8, NMNAT1, C5AR2, CYSLTR1, KCNJ3, SHISA9, ZNF506, AC018755.18, FTO,
MGC2752, FCGR3A, CSF2RA, VNN2, METTL21A, ADAMTS4, PLXNC1, CLEC4E, SSH2, NEUROD2, LRRC25, KLHL33, XKR9, DAPK2, IHO1, VSIR, PGBD4, OR52K3P, PPIAL4G, C4orf36, NCALD, CDKL5, FAM157A, SLC25A48, SLC27A5,
RIPOR2, CPPED1, COL28A1, LIPH, CICP27, ACBD7, ZNF90P3, PPARA, NFAM1, NABP1, ZNF793, CD47, LILRA5, CSF3R, APOBEC3A, PCDHB1, NDUFV3, FBXL18, ADGRE2, RPSAP48, ORC4, MPV17L, GTF2IRD2, MNDA, C15orf40,
SCAND2P, ZNF562, GEMIN6, NEK5, LILRA2, RILPL1, IFITM2, MPLKIP, NHSL2, OLAH, PLPP2, MMP25, ZNF713, FRAT1, TRIM72, SLC11A1, MEGF9, TREM1, C2CD3, STEAP4, CACNA1D, PCDHA4, NCF2, ZNF383

Gene set: KCNJ15 IDG ionchannel ARCHS4 coexpression
